Gene list: cuticle(WBbt:0005755)
Species: Caenorhabditis elegans
Database: WormEnrichr library Anatomic Associations WormBase 2018
Set type: genes associated with an anatomical structure

Genes (10):
abu-14, col-19, cpl-1, cpz-1, dpy-7, lon-3, mai-1, nas-37, srap-1, srp-2
